Organism: Homo sapiens
Source: Enrichr library Elsevier Pathway Collection
Set type: genes taking part in a curated pathway
Resource: http://www.transgene.ru/disease-pathways/

Genes (43):
IL6, STAT3, BTK, ROCK1, RASGRP1, MAP3K1, SYK, MAP2K2, AKT1, FCER1A, CCL11, MAPK8, PLCG2, MAPK14, MYL9, MAP2K6, PDPK1, MAPK1, FCER1G, GAB2, RHOA, IL4, CCND1, RAF1, TSLP,
MAPK3, MAP2K7, FCER2, SOS1, MS4A2, LAT2, RASGRF1, GSK3B, IL13, MAP2K1, ITPR1, LYN, SRC, GRB2, PTK2B, EGR1, NFKBIA, MYLK

Set: IgE Induces Airway Smooth Muscle Cell Proliferation
